# PMC7392626 F2

Organism: Homo sapiens
Source: Enrichr library PFOCR Pathways 2023
Set type: genes read from a pathway figure of a published paper
Resource: https://pfocr.wikipathways.org/

Genes (9):
IRF3, CD86, CD80, RAE1, C2, CXCL11, CGAS, CXCL10, IL6

Study: PMC7392626
